Organism: Schizosaccharomyces pombe
Source: PomBase single-locus phenotype annotations

Genes whose perturbation gives this phenotype (1):
- dis1 (TOG/XMAP215 microtubule plus end tracking polymerase Dis1): dis1delta (deletion, microscopy) PMID:36435910; alp14TOG-dis1C (fusion_or_chimera, Not assayed or wild type, microscopy) PMID:36435910

Phenotype: decreased kinetochore microtubule depolymerization during mitotic anaphase A
A cellular process phenotype observed in the vegetative growth phase of the life cycle in which kinetochore microtubule depolymerization, i.e. the removal of tubulin dimers from a kinetochore microtubule, occurs to a lesser extent than normal during anaphase A. Kinetochore microtubule depolymerisation drives chromosome movement during Anaphase A in S. pombe.
Identifier: FYPO:0009056
Parent terms: is a decreased mitotic spindle microtubule depolymerization during mitotic anaphase A
